# regulation of mitotic spindle assembly

Organism: Homo sapiens
Source: miEAA, miRPathDB GO Biological process mature

microRNAs (9):
hsa-miR-615-3p, hsa-miR-92a-1-5p, hsa-miR-34a-5p, hsa-miR-149-5p, hsa-miR-212-3p, hsa-miR-22-3p, hsa-miR-1911-5p, hsa-miR-92a-3p, hsa-miR-181a-5p
